Organism: Xenopus laevis
Source: Alliance of Genome Resources disease annotations
Evidence codes: IEA electronic annotation

Associated genes (2):
- il10.S (interleukin 10 S homeolog): marker via orthology, IEA based on IL10 (Hsa)
- il10.L (interleukin 10 L homeolog): marker via orthology, IEA based on IL10 (Hsa)

Disease: lip cancer
Identifier: DOID:8564
Synonyms: malignant neoplasm of commissure of lip; malignant neoplasm of external lip, not specified as upper or lower; malignant neoplasm of labial commissure of lip; malignant neoplasm of lip; malignant neoplasm of lip, external; malignant neoplasm of lip, inner aspect
Parent terms: is a oral cavity cancer; is a Lip Neoplasms
